Organism: Homo sapiens
Source: Harmonizome dataset PFOCR Pathway Figure Associations 2023
Set type: pathway

Genes (8):
- BAX (BCL2 associated X, apoptosis regulator)
- BID (BH3 interacting domain death agonist)
- CASP10 (caspase 10)
- CASP8 (caspase 8)
- FADD (Fas associated via death domain)
- RAC1 (Rac family small GTPase 1)
- TRADD (TNFRSF1A associated via death domain)
- TRAF2 (TNF receptor associated factor 2)

Gene set: PMC2668982__F2
CCN1 signaling and crosstalk with TNFA (Pathway Figure Optical Character Recognition, )
Study: PMC2668982
Link: https://pfocr.wikipathways.org/figures/PMC2668982__F2.html
